SRC (SRC proto-oncogene, non-receptor tyrosine kinase) (part 2 of 3)
Homo sapiens, GTRD 20.06

Method: at least one ChIP-seq meta-cluster of the factor in the promoter, -1000 to +100 bp from the transcription start site

Bound genes, continued:
ENSG00000256540, ENSG00000256566, ENSG00000256591, ENSG00000256594, ENSG00000256632, ENSG00000256646, ENSG00000256861, ENSG00000256950, ENSG00000256966, ENSG00000257052, ENSG00000257221, ENSG00000257303, ENSG00000257489, ENSG00000257531, ENSG00000257800, ENSG00000257808, ENSG00000257839, ENSG00000258017, ENSG00000258082, ENSG00000258175, ENSG00000258186, ENSG00000258256, ENSG00000258311, ENSG00000258384, ENSG00000258404,
ENSG00000258457, ENSG00000258503, ENSG00000258539, ENSG00000258568, ENSG00000258623, ENSG00000258633, ENSG00000258674, ENSG00000258677, ENSG00000258689, ENSG00000258704, ENSG00000258790, ENSG00000258924, ENSG00000258957, ENSG00000258989, ENSG00000259003, ENSG00000259053, ENSG00000259060, ENSG00000259080, ENSG00000259130, ENSG00000259132, ENSG00000259164, ENSG00000259171, ENSG00000259239, ENSG00000259275, ENSG00000259347,
ENSG00000259349, ENSG00000259354, ENSG00000259467, ENSG00000259522, ENSG00000259641, ENSG00000259685, ENSG00000259784, ENSG00000259827, ENSG00000259867, ENSG00000259943, ENSG00000260101, ENSG00000260156, ENSG00000260170, ENSG00000260209, ENSG00000260219, ENSG00000260233, ENSG00000260285, ENSG00000260342, ENSG00000260350, ENSG00000260352, ENSG00000260404, ENSG00000260430, ENSG00000260493, ENSG00000260498, ENSG00000260526,
ENSG00000260572, ENSG00000260729, ENSG00000260735, ENSG00000260806, ENSG00000260910, ENSG00000260927, ENSG00000261029, ENSG00000261067, ENSG00000261071, ENSG00000261235, ENSG00000261242, ENSG00000261420, ENSG00000261423, ENSG00000261431, ENSG00000261522, ENSG00000261595, ENSG00000261717, ENSG00000261832, ENSG00000261886, ENSG00000262099, ENSG00000262304, ENSG00000262481, ENSG00000262633, ENSG00000262660, ENSG00000262879,
ENSG00000263020, ENSG00000263293, ENSG00000263307, ENSG00000263370, ENSG00000263682, ENSG00000263809, ENSG00000263884, ENSG00000263934, ENSG00000263963, ENSG00000264057, ENSG00000264187, ENSG00000264488, ENSG00000264668, ENSG00000264920, ENSG00000265342, ENSG00000265818, ENSG00000266904, ENSG00000266929, ENSG00000266933, ENSG00000266955, ENSG00000267001, ENSG00000267140, ENSG00000267261, ENSG00000267278, ENSG00000267280,
ENSG00000267314, ENSG00000267334, ENSG00000267360, ENSG00000267375, ENSG00000267416, ENSG00000267422, ENSG00000267475, ENSG00000267477, ENSG00000267530, ENSG00000267582, ENSG00000267594, ENSG00000267609, ENSG00000267618, ENSG00000267654, ENSG00000267676, ENSG00000267737, ENSG00000267740, ENSG00000267986, ENSG00000268061, ENSG00000268107, ENSG00000268133, ENSG00000268163, ENSG00000268173, ENSG00000268230, ENSG00000268266,
ENSG00000268364, ENSG00000268400, ENSG00000268750, ENSG00000268790, ENSG00000268858, ENSG00000268870, ENSG00000269028, ENSG00000269054, ENSG00000269145, ENSG00000269303, ENSG00000269307, ENSG00000269388, ENSG00000269476, ENSG00000269533, ENSG00000269590, ENSG00000269859, ENSG00000269921, ENSG00000270024, ENSG00000270136, ENSG00000270177, ENSG00000270316, ENSG00000270344, ENSG00000270604, ENSG00000270607, ENSG00000270775,
ENSG00000270781, ENSG00000270876, ENSG00000271040, ENSG00000271099, ENSG00000271192, ENSG00000271361, ENSG00000271380, ENSG00000271538, ENSG00000271680, ENSG00000271853, ENSG00000271855, ENSG00000271874, ENSG00000271888, ENSG00000271980, ENSG00000271991, ENSG00000272086, ENSG00000272146, ENSG00000272162, ENSG00000272172, ENSG00000272273, ENSG00000272277, ENSG00000272410, ENSG00000272438, ENSG00000272459, ENSG00000272523,
ENSG00000272524, ENSG00000272525, ENSG00000272556, ENSG00000272562, ENSG00000272617, ENSG00000272662, ENSG00000272677, ENSG00000272734, ENSG00000272822, ENSG00000272869, ENSG00000272894, ENSG00000272916, ENSG00000273015, ENSG00000273154, ENSG00000273155, ENSG00000273167, ENSG00000273255, ENSG00000273269, ENSG00000273299, ENSG00000273345, ENSG00000273432, ENSG00000273654, ENSG00000273719, ENSG00000273784, ENSG00000273812,
ENSG00000274086, ENSG00000274259, ENSG00000274293, ENSG00000274322, ENSG00000274430, ENSG00000274760, ENSG00000275198, ENSG00000275386, ENSG00000275437, ENSG00000275674, ENSG00000275945, ENSG00000276067, ENSG00000276087, ENSG00000276089, ENSG00000276784, ENSG00000276991, ENSG00000277108, ENSG00000277479, ENSG00000277602, ENSG00000277830, ENSG00000277981, ENSG00000278013, ENSG00000278144, ENSG00000278324, ENSG00000278922,
ENSG00000278952, ENSG00000278953, ENSG00000278999, ENSG00000279021, ENSG00000279048, ENSG00000279086, ENSG00000279140, ENSG00000279164, ENSG00000279201, ENSG00000279212, ENSG00000279259, ENSG00000279268, ENSG00000279306, ENSG00000279320, ENSG00000279322, ENSG00000279362, ENSG00000279407, ENSG00000279450, ENSG00000279487, ENSG00000279527, ENSG00000279539, ENSG00000279601, ENSG00000279602, ENSG00000279691, ENSG00000279708,
ENSG00000279742, ENSG00000279799, ENSG00000279817, ENSG00000279821, ENSG00000279865, ENSG00000279879, ENSG00000279886, ENSG00000279901, ENSG00000280050, ENSG00000280129, ENSG00000280132, ENSG00000280139, ENSG00000280161, ENSG00000280186, ENSG00000280187, ENSG00000280266, ENSG00000280302, ENSG00000280303, ENSG00000280326, ENSG00000280331, ENSG00000280407, ENSG00000280417, ENSG00000280426, ENSG00000280440, ENSG00000280671,
ENSG00000280734, ENSG00000280890, ENSG00000280987, ENSG00000281010, ENSG00000281126, ENSG00000282278, ENSG00000282527, ENSG00000282682, ENSG00000282836, ENSG00000283189, ENSG00000283196, ENSG00000283263, ENSG00000283563, ENSG00000283590, ENSG00000283635, ENTPD1-AS1, ENTPD3-AS1, ENTPD6, ENTREP3, ENY2, EOGT, EOLA1, EOLA1-DT, EOLA2, EOLA2-DT,
EP300, EP400, EP400P1, EPB41L2, EPB41L4B, EPC1, EPC1-AS1, EPC2, EPHA2, EPHB1, EPHB3, EPHB4, EPHX1, EPM2A, EPN1, EPS15, EPS15L1, EPS8, ERAL1, ERAP1, ERBB2, ERC2, ERCC1, ERCC2, ERCC5,
ERCC6, ERCC6L2, ERCC6L2-AS1, ERG28, ERGIC1, ERGIC2, ERGIC3, ERH, ERI1, ERI2, ERI3, ERLEC1, ERLIN1, ERMARD, ERP29, ERP44, ERVK3-1, ESAM-AS1, ESD, ESF1, ESR1, ESR2, ESRRA, ESS2, ESYT1,
ETAA1, ETF1, ETFBKMT, ETFDH, ETFRF1, ETS1, ETV3, ETV4, ETV5, ETV6, EVA1A, EVA1A-AS, EVI5L, EWSR1, EXD2, EXD3, EXO1, EXOC2, EXOC3, EXOC4, EXOC6B, EXOC7, EXOSC1, EXOSC2, EXOSC3,
EXOSC4, EXOSC5, EXOSC8P1, EXT1, EXTL3, EYS, EZR, EZR-AS1, F13A1, F2, F2RL1, FAAP20, FAAP24, FABP5P3, FADS1, FADS2, FAF1, FAF2, FAM110A, FAM111B, FAM114A2, FAM117A, FAM120B, FAM133B, FAM133GP,
FAM13A, FAM13B, FAM149B1, FAM151B, FAM151B-DT, FAM157A, FAM161B, FAM168A, FAM169BP, FAM174A, FAM174A-DT, FAM174C, FAM185A, FAM187A, FAM193A, FAM193B, FAM20B, FAM219A, FAM222A, FAM222B, FAM227B, FAM228B, FAM32A, FAM3C, FAM43A,
FAM76A, FAM76B, FAM81B, FAM86B3P, FAM86EP, FAM89A, FAM8A1, FAM91A1, FAN1, FANCD2, FANCE, FANCG, FANCI, FANCM, FANK1, FANK1-AS1, FAR1, FARP2, FARS2, FARSA, FARSB, FASN, FASTKD1, FASTKD5, FAU,
FAUP4, FBF1, FBH1, FBRS, FBRSL1, FBXL12, FBXL14, FBXL18, FBXL19, FBXL19-AS1, FBXL5, FBXL6, FBXL9P, FBXO11, FBXO15, FBXO2, FBXO22, FBXO28, FBXO31, FBXO33, FBXO34, FBXO34-AS1, FBXO38, FBXO4, FBXO45,
FBXO46, FBXO5, FBXO9, FBXW11, FBXW5, FBXW7, FBXW8, FCF1, FCGRT, FCHSD2, FCSK, FDPS, FDXACB1, FDXR, FEM1A, FEM1B, FEM1C, FEN1, FER, FERMT2, FERRY3, FEZ2, FGD5-AS1, FGD6, FGF1,
FGF14, FGFR1, FGGY, FHIP2A, FHIT, FHL2, FHL3, FIBP, FICD, FIG4, FIGNL1, FIP1L1, FIS1, FITM2, FIZ1, FKBP14, FKBP1A, FKBP3, FKBP4, FKBP5, FKBP8, FKBPL, FLAD1, FLCN, FLG-AS1,
FLJ30679, FLJ38576, FLNB, FLNC-AS1, FLOT1, FLRT3, FLT3LG, FMC1, FMC1-LUC7L2, FMN1, FMNL1, FMNL2, FMNL3, FMR1, FMR1-AS1, FN1, FNBP4, FNDC3A, FNTA, FNTB, FO704657.1, FOS, FOSL2, FOSL2-AS1, FOXA2,
FOXA3, FOXJ3, FOXK2, FOXN3, FOXO1, FOXO4, FOXP1, FOXRED1, FPGS, FPGT, FRA10AC1, FRAT1, FRAT2, FRG1, FRG1-DT, FRG1HP, FRMD5, FRMD6, FRMD6-AS1, FRS2, FRS3, FSIP1, FST, FSTL3, FTCD,
FTCDNL1, FTO, FTSJ1, FTSJ3, FUBP3, FUCA2, FUNDC1, FUS, FUT4, FYCO1, FYN, FYRD1, FYTTD1, FZD1, FZD8, G2E3, G3BP1, G6PC3, G6PD, GABARAP, GABARAPL1, GABARAPL2, GABPA, GABPB1, GABPB2,
GABRE, GAD1, GADD45GIP1, GALK1, GALK2, GALM, GALNS, GALNT1, GALNT10, GALNT12, GALNT4, GALNT7, GALNT7-DT, GALNT9, GAPVD1, GARS1, GAS2L1, GAS5, GAS6, GAS6-DT, GATA2, GATA6, GATA6-AS1, GATAD1, GATAD2A,
GATAD2B, GATB, GATC, GATD1, GATD1-DT, GATM, GBA1, GBA1LP, GBA2, GBF1, GCAT, GCC2, GCC2-AS1, GCFC2, GCH1, GCLM, GCN1, GCNT2, GCOM1, GDAP1, GDAP2, GDF15, GDF5, GDF9, GDPD1,
GDPD4, GDPD5, GEM, GEMIN2, GEMIN6, GEMIN7, GEMIN8, GEN1, GET4, GFAP, GFI1B, GFM1, GFM2, GFOD1, GFPT1, GFPT2, GFUS, GGA1, GGA3, GGCT, GGCTP1, GGCX, GGH, GGPS1, GHET1,
GHITM, GHRL, GID4, GID8, GIGYF1, GIHCG, GIMAP1, GIN1, GINS1, GINS3, GINS4, GIPC1, GIT2, GLA, GLB1, GLG1, GLO1, GLOD4, GLP2R, GLRA1, GLRX, GLRX5, GLT8D1, GLTP, GLUD1,
GLUD1P2, GLUD1P3, GLYATL1-AS1, GLYCTK, GMDS, GMEB2, GMFB, GMFG, GMNN, GMPPA, GMPR2, GNA13, GNA14-AS1, GNA15-DT, GNAI2, GNAL, GNAT1, GNB2, GNG13, GNL1, GNPDA1, GNPDA2, GNPNAT1, GOLGA1, GOLGA3,
GOLGA5, GOLGB1, GOLPH3, GOLPH3L, GOLT1B, GON7, GORAB, GORAB-AS1, GORASP2, GOSR2, GOT1, GOT1-DT, GOT2, GPAA1, GPALPP1, GPAM, GPANK1, GPAT3, GPAT4, GPATCH1, GPATCH2, GPATCH3, GPATCH4, GPATCH8, GPBP1L1,
GPCPD1, GPD1L, GPD2, GPER1, GPHN, GPKOW, GPNMB, GPR137, GPR137C, GPR155, GPR160, GPR161, GPR39, GPRC5A, GPRC5B, GPRIN2, GPS1, GPS2, GPSM3, GPT2, GPX1, GRAMD1A, GRAMD1C, GRB2, GREB1,
GRHL3, GRIK1-AS3, GRIK4, GRK4, GRK5, GRK5-AS1, GRN, GRPEL2, GRWD1, GSAP, GSK3A, GSKIP, GSPT1, GSTA4, GSTCD, GSTM3, GSTO1, GSTZ1, GTF2F2, GTF2H1, GTF2H2C, GTF2H3, GTF2H4, GTF2I, GTF2IP12,
GTF2IRD1P1, GTF3A, GTF3C1, GTF3C2, GTF3C2-AS2, GTF3C3, GTF3C5, GTF3C6, GTPBP1, GTPBP3, GTPBP4, GTPBP8, GTSE1, GTSE1-DT, GUCA2A, GUCD1, GUCY1B2, GUSB, GUSBP1, GXYLT2, GYS1, GZF1, H1-9P, H2AC11, H2AC20,
H2AC6, H2AJ, H2AX, H2AZ2, H2AZ2-DT, H2BC11, H2BC18, H2BC21, H2BC4, H3-3A, H3-3B, H3C9P, H4C2, H4C3, H6PD, HACD2, HACE1, HACL1, HACL2, HADHA, HADHB, HAGLR, HAL, HAPSTR1, HARBI1,
HARS1, HARS2, HASPIN, HAT1, HAUS4, HAUS5, HAUS5-DT, HAUS6, HAUS7, HAUS8, HAX1, HBP1, HBS1L, HBZ, HCFC1, HCFC1R1, HCG18, HCG20, HCG9, HCN3, HCP5, HDAC1, HDAC11, HDAC2, HDAC4,
HDAC7, HDAC8, HDAC9, HDGF, HDHD2, HEATR1, HEATR5A, HEATR5A-DT, HEBP1, HECA, HECTD2, HECTD3, HECW1, HECW2-AS1, HELQ, HELZ, HEMK1, HEMK2, HERC1, HERC3, HERC4, HERC5, HERC6, HES1, HEXA,
HEXA-AS1, HEXB, HEXD, HEXIM1, HEXIM2, HEYL, HGS, HGSNAT, HHAT, HID1, HIF1A, HIF1AN, HIKESHI, HINT1, HINT2, HIPK3, HIRA, HIRIP3, HIST1H3B, HIVEP1, HJURP, HJV, HK1, HK3, HLA-DMA,
HLA-DMB, HLA-E, HM13, HMBOX1, HMCES, HMGA2, HMGB1, HMGB1P50, HMGB3, HMGCR, HMGCS1, HMGN4, HMGXB3, HNRNPA2B1, HNRNPA3, HNRNPC, HNRNPD, HNRNPDL, HNRNPF, HNRNPH2, HNRNPL, HNRNPLL, HNRNPU, HNRNPUL1, HOMER2,
HOMEZ, HOOK2, HOXB9, HOXD1, HPS1, HPS3, HPS5, HPS6, HRH1, HS1BP3, HS3ST3B1, HS6ST3, HSBP1, HSD11B1L, HSD17B1-AS1, HSD17B12, HSD17B4, HSD17B6, HSD52, HSF2, HSF2BP, HSP90AA1, HSP90B1, HSPA13, HSPA14,
HSPA1B, HSPA2, HSPA2-AS1, HSPA4, HSPA6, HSPA8, HSPA9, HSPB6, HSPB9, HSPBP1, HSPD1, HSPE1, HSPE1-MOB4, HSPH1, HTD2, HTR7P1, HTRA2, HUS1, HUWE1, HYCC2, HYLS1, HYOU1, HYPK, IARS2, ICE1,
ICMT, ICMT-DT, ID1, IDE, IDH1, IDH2, IDH3B, IDNK, IDUA, IER2, IFI16, IFI44, IFIT2, IFIT3, IFITM3, IFNAR1, IFRD1, IFRD2, IFT122, IFT140, IFT172, IFT20, IFT27, IFT46, IFT52,
IFT56, IFT70A, IFT70B, IFT74, IFT80, IFT81, IFTAP, IGBP1, IGDCC3, IGF1R, IGF2BP1, IGF2R, IGFL4, IGHG1, IGHG2, IGHMBP2, IK, IKBIP, IKBKB, IKBKB-DT, IKBKG, IKZF2, IKZF5, IL12A, IL13RA1,
IL15RA, IL17B, IL17RC, IL1RAP, IL23A, IL4R, IL6R, ILDR2, ILF2, ILF3, ILF3-DT, ILK, IMMP1L, IMMT, IMP4, IMPACT, IMPDH2, INAFM1, INCENP, ING3, ING4, ING5, INHBB, INIP, INKA2,
INO80B, INO80B-WBP1, INO80C, INO80E, INPP4B, INPP5B, INPP5K, INSIG2, INSR, INTS1, INTS12, INTS14, INTS2, INTS3, INTS5, INTS6, INTS6-AS1, INTS6L, INTS6L-AS1, INTS8, INTS9, INVS, IPMK, IPO11, IPO13,
IPO4, IPO5, IPO7, IPO8, IPPK, IQCE, IQCH, IQCK, IQCN, IQGAP3, IQSEC1, IRAG1-AS1, IRAK4, IRF2BP1, IRF3, IRF9, IRGQ, IRS2, ISG20, ISG20L2, IST1, ISY1, ISY1-RAB43, ITCH, ITFG1,
ITFG2-AS1, ITGA3, ITGA7, ITGAV, ITGB1, ITGB1-DT, ITGB1BP1, ITGB2, ITGB2-AS1, ITGB3BP, ITGB5, ITIH1, ITM2C, ITPA, ITPK1, ITPKC, ITPR1, ITPR1-DT, ITPR3, ITPRIP, ITSN2, IWS1, IZUMO1, IZUMO4, JADE1,
JADE2, JAG1, JAGN1, JARID2, JMJD1C, JMJD4, JMJD6, JOSD2, JPT1, JPX, JRK, JRKL, JTB, JTB-DT, JUND, KANK1, KANK2, KANSL1, KANSL1-AS1, KANSL3, KARS1, KAT2A, KAT5, KAT6A, KAT7,
KAT8, KATNB1, KATNBL1, KATNIP, KBTBD4, KBTBD6, KBTBD6-DT, KBTBD7, KC877392.1, KCNAB2, KCNC3, KCNC4-DT, KCNH7, KCNIP2, KCNIP2-AS1, KCNN4, KCNQ1OT1, KCTD10, KCTD11, KCTD14, KCTD2, KCTD20, KCTD21, KCTD21-AS1, KCTD5,
KCTD6, KDM1A, KDM2A, KDM3A, KDM3B, KDM4A, KDM4B, KDM4D, KDM5A, KDM5B, KDM8, KDSR, KEAP1, KHDC4, KHK, KHNYN, KHSRP, KIAA0513, KIAA0586, KIAA0753, KIAA0825, KIAA1143, KIAA1191, KIAA1586, KIAA1671,
KICS2, KIF13A, KIF13B, KIF15, KIF18B, KIF20A, KIF20B, KIF21A, KIF22, KIF23, KIF23-AS1, KIF27, KIF2A, KIF2C, KIF3B, KIF3C, KIF4A, KIF9, KIFAP3, KIFBP, KIFC1, KIRREL3, KLC1, KLC4, KLF13,
KLF15, KLF6, KLF7, KLHDC10, KLHDC3, KLHDC4, KLHL18, KLHL20, KLHL28, KLHL4, KLRG1, KLRK1, KMT2A, KMT2B, KMT2C, KMT2D, KMT2E, KMT5A, KMT5B, KMT5C, KNL1, KNOP1, KNSTRN, KNTC1, KPNA1,
KPNA3, KPNA4, KPNA7, KPNB1, KPNB1-DT, KPTN, KRABD2, KRIT1, KRR1, KRT10, KRT10-AS1, KRT19, KRT7, KRT7-AS, KRT8, KRT80, KRT8P45, KRTAP2-3, KRTAP2-4, KRTAP4-6, KRTDAP, KSR1, KYAT1, L1CAM-AS1, L2HGDH,
L3MBTL2, LACC1, LAGE3, LAMA1, LAMA5, LAMP1, LAMTOR1, LAMTOR2, LAMTOR5, LAMTOR5-AS1, LANCL1, LANCL2, LAP3, LAPTM5, LARP4, LARP4B, LARS1, LARS2, LAS1L, LASP1, LATS1, LBHD1, LCA5, LCDR, LCMT2,
LCNL1, LCORL, LCP1, LDAH, LDB1, LDB3, LDHA, LDHB, LDHD, LDLR, LEFTY3P, LEMD2, LETM1, LETMD1, LGALSL, LGMN, LHFPL5, LHPP, LIAS, LIG1, LIG4, LIMD1, LIMS1, LIN37, LIN52,
LIN54, LIN7C, LINC00208, LINC00240, LINC00261, LINC00293, LINC00426, LINC00454, LINC00460, LINC00467, LINC00471, LINC00472, LINC00484, LINC00486, LINC00523, LINC00601, LINC00607, LINC00652, LINC00654, LINC00662, LINC00667, LINC00690, LINC00838, LINC00853, LINC00857,
LINC00861, LINC00869, LINC00881, LINC00886, LINC00896, LINC00910, LINC00941, LINC00973, LINC01015, LINC01056, LINC01089, LINC01116, LINC01117, LINC01128, LINC01132, LINC01234, LINC01251, LINC01260, LINC01270, LINC01275, LINC01278, LINC01347, LINC01363, LINC01376, LINC01409,
LINC01426, LINC01431, LINC01433, LINC01485, LINC01523, LINC01547, LINC01569, LINC01600, LINC01623, LINC01629, LINC01639, LINC01656, LINC01703, LINC01730, LINC01732, LINC01778, LINC01816, LINC01825, LINC01910, LINC01962, LINC01968, LINC02018, LINC02026, LINC02028, LINC02098,
LINC02192, LINC02210, LINC02243, LINC02288, LINC02324, LINC02352, LINC02410, LINC02434, LINC02453, LINC02458, LINC02532, LINC02537, LINC02541, LINC02569, LINC02577, LINC02615, LINC02658, LINC02684, LINC02709, LINC02733, LINC02739, LINC02742, LINC02762, LINC02777, LINC02831,
LINC02846, LINC02863, LINC02944, LINC02980, LINC02983, LINC02984, LINC02985, LINC02987, LINC03033, LINC03052, LINC03065, LINC03143, LINC03146, LIPT1, LIPT2, LIPT2-AS1, LIX1, LIX1L-AS1, LLGL1, LLGL2, LLPH, LLPH-DT, LMAN2, LMAN2L, LMBRD1,
LMBRD2, LMLN, LMNA, LMNB1, LMNB1-DT, LMNB2, LMO4, LMTK2, LNC-LBCS, LNCATV, LNCOC1, LNP1, LNPEP, LOC100288637, LOC100289230, LOC100419046, LOC100505942, LOC100506235, LOC100507250, LOC100652758, LOC100996437, LOC101927557, LOC101927588, LOC101927687, LOC101927702,
LOC101928188, LOC101928450, LOC101928994, LOC101929566, LOC101929609, LOC101929657, LOC102723834, LOC105274304, LOC105369167, LOC105369558, LOC105369728, LOC105369908, LOC105370532, LOC105370777, LOC105371022, LOC105371773, LOC105371789, LOC105372295, LOC105372430, LOC105372480, LOC105372710, LOC105372988, LOC105373496, LOC105376292, LOC105378933,
LOC107984643, LOC107984948, LOC122526780, LOC124900268, LOC124900275, LOC124900316, LOC124900380, LOC124900414, LOC124900455, LOC124900530, LOC124900637, LOC124901355, LOC124901405, LOC124901990, LOC124902280, LOC124902453, LOC124902629, LOC124902769, LOC124903031, LOC124903629, LOC124903931, LOC124904048, LOC124904154, LOC124904613, LOC124904642,
LOC124904695, LOC124904890, LOC124904917, LOC124905013, LOC124906195, LOC124906209, LOC127814295, LOC284788, LOC388282, LOC389602, LOC392787, LOH12CR2, LONP1, LONP2, LONRF3, LOXL3, LPCAT4, LPIN3, LPP, LPP-AS2, LPXN, LRBA, LRCH3, LRIG2-DT, LRIG3,
LRP3, LRP4-AS1, LRP5, LRPAP1, LRPPRC, LRR1, LRRC2-AS1, LRRC20, LRRC23, LRRC27, LRRC28, LRRC37A3, LRRC37A5P, LRRC40, LRRC41, LRRC46, LRRC47, LRRC49, LRRC51, LRRC58, LRRC59, LRRC63, LRRC71, LRRC8A, LRRC8E,
LRRFIP1, LRRFIP2, LRRIQ3, LRSAM1, LRWD1, LSG1, LSM10, LSM11, LSM14A, LSM14B, LSM4, LSM5, LSP1, LTA4H, LTAP1, LTBP1, LTBP3, LTBP4, LTN1, LTV1, LUC7L, LUC7L2, LUC7L3, LUCAT1, LY6E,
LY6K, LYRM4, LYRM7, LYSMD1, LYSMD3, LYST, LYZ, LYZL6, LZIC, LZTR1, LZTS3, M1AP, M6PR, MACF1, MACIR, MAD1L1, MAD2L1BP, MADCAM1, MADD, MAEA, MAEL, MAF, MAF1, MAFA, MAGI1,
MAGOH, MAGOH-DT, MAGOHB, MAIP1, MAK16, MALAT1, MALSU1, MAMDC4, MAML2, MAML3, MAMLD1, MAN1B1, MAN1B1-DT, MAN2C1, MANBAL, MANEA-DT, MANEAL, MANF, MAP1B, MAP1LC3B, MAP2K2, MAP2K3, MAP2K5, MAP2K5-DT, MAP3K11,
MAP3K13, MAP3K2, MAP3K2-DT, MAP3K3, MAP3K7, MAP3K7CL, MAP3K8, MAP4K1, MAP4K3, MAP4K3-DT, MAP4K4, MAP4K5, MAP7D1, MAP7D3, MAPDA, MAPK13, MAPK14, MAPK15, MAPK1IP1L, MAPK7, MAPK8IP3, MAPKAPK5, MAPKAPK5-AS1, MAPKBP1, MARCHF3,
MARCHF5, MARCHF6, MARCHF6-DT, MARCHF7, MARCHF8, MARF1, MARK3, MARK4, MARS1, MARVELD1, MAST2, MASTL, MAT2A, MATR3, MAU2, MAX, MAZ, MBD3L1, MBD4, MBD5, MBD6, MBL1P, MBLAC2, MBTD1, MBTPS2,
MCAM, MCAT, MCC, MCCC2, MCEE, MCFD2, MCL1, MCM3, MCM3AP, MCM4, MCM7, MCM8, MCMBP, MCOLN1, MCOLN3, MCRIP2, MCRS1, MCTP1, MCTS2, MDFIC, MDH1, MDH2, MDM4, MDN1, MEA1,
MEAF6, MECP2, MECR, MED11, MED12, MED14, MED15, MED16, MED17, MED18, MED20, MED23, MED24, MED26, MED27, MED29, MED30, MED4, MED8, MED9, MEF2A, MEIS1, MELTF, MEMO1, MEN1,
MEPCE, MESD, MET, METAP1, METAP1D, METAP2, Metazoa_SRP, METTL13, METTL14, METTL14-DT, METTL15, METTL17, METTL23, METTL25, METTL25B, METTL26, METTL2A, METTL2B, METTL3, METTL6, METTL8, METTL9, MEX3A, MFAP2, MFAP3,
MFF, MFF-DT, MFGE8, MFSD1, MFSD11, MFSD12, MFSD6, MFSD8, MGAT1, MGAT2, MGAT3, MGAT5B, MGC16275, MGLL, MGRN1, MHENCR, MIA2, MIA2-AS1, MIA3, MIATNB, MIB1, MIB2, MICA, MICAL1, MICAL2,
MICAL3, MICALL1, MICALL2, MICOS10, MICOS10-DT, MICOS13, MICU1, MIDEAS, MIDN, MIEF1, MIF4GD, MIF4GD-DT, MILR1, MINCR, MINDY1, MINDY3, MINPP1, MIOS, MIR100HG, MIR1225, MIR1289-1, MIR1302-3, MIR139, MIR142HG, MIR145,
MIR1538, MIR191, MIR1915, MIR1915HG, MIR210, MIR210HG, MIR2113HG, MIR22HG, MIR3124, MIR3158-2, MIR3165, MIR3178, MIR3180-4, MIR3181, MIR3188, MIR320A, MIR3613, MIR3651, MIR3661, MIR3678, MIR3681HG, MIR3913-1, MIR3928, MIR4425, MIR4428,
MIR4453HG, MIR4470, MIR4492, MIR4512, MIR4515, MIR4519, MIR4521, MIR4530, MIR4638, MIR4672, MIR4674, MIR4690, MIR4727, MIR4754, MIR4757, MIR4999, MIR5087, MIR5091, MIR5093, MIR5188, MIR548AL, MIR548AW, MIR5700, MIR584, MIR6124,
MIR638, MIR6737, MIR6781, MIR6782, MIR6811, MIR6821, MIR6853, MIR7-3, MIR7-3HG, MIR759, MIR762HG, MIR7848, MIR7974, MIR8073, MIR9-3HG, MIR933, MIRLET7IHG, MIS18BP1, MISFA, MITD1, MITF, MKKS, MKRN1, MKRN2, MKRN3,
MLEC, MLF1, MLF1-DT, MLH3, MLKL, MLLT1, MLST8, MMACHC, MMADHC, MMS19, MMS22L, MNAT1, MNT, MOB1A, MOB3A, MOB4, MOCS1, MOCS2, MOCS2-DT, MOCS3, MOK, MON1A, MON1B, MORC3, MORF4L1,
MORF4L2, MORN1, MORN4, MOSMO, MOSPD1, MOSPD3, MOV10L1, MOXD2P, MPC1, MPC2, MPDU1, MPDU1-AS1, MPHOSPH10, MPHOSPH6, MPLKIP, MPND, MPP3, MPPE1, MPRIP, MPV17, MPV17L2, MR1, MRAS, MRM1, MRM3,
MRPL1, MRPL10, MRPL11, MRPL12, MRPL13, MRPL15, MRPL16, MRPL18, MRPL19, MRPL2, MRPL20, MRPL21, MRPL24, MRPL27, MRPL28, MRPL3, MRPL30, MRPL32, MRPL33, MRPL34, MRPL36, MRPL38, MRPL39, MRPL4, MRPL40,
MRPL42, MRPL43, MRPL44, MRPL45, MRPL46, MRPL48, MRPL49, MRPL50, MRPL51, MRPL52, MRPL53, MRPL54, MRPL58, MRPL9, MRPS10, MRPS11, MRPS14, MRPS15, MRPS18A, MRPS18C, MRPS22, MRPS23, MRPS24, MRPS25, MRPS26,
MRPS27, MRPS28, MRPS31, MRPS31P5, MRPS34, MRPS35, MRPS5, MRPS7, MRRF, MRTO4, MSANTD2, MSANTD2-AS1, MSANTD3, MSH3, MSI2, MSL1, MSL2, MSLNL, MST1, MSTO1, MT-CO1, MT-CYB, MT-ND1, MT-ND4, MT-ND5,
MT-RNR1, MT-TF, MT-TH, MT-TL1, MT-TL2, MT-TP, MT-TS2, MT-TW, MT1X, MT2A, MTA2, MTBP, MTCH1, MTCO3P12, MTCP1, MTERF1, MTERF4, MTF1, MTF2, MTFR2, MTG1, MTG2, MTHFD1L, MTHFD2L, MTHFR,
MTHFSD, MTIF2, MTLN, MTM1, MTMR10, MTMR12, MTMR14, MTMR4, MTMR9, MTNAP1, MTND5P11, MTOR, MTPN, MTR, MTRES1, MTRF1, MTRF1L, MTTP, MTX1, MTX2, MTX3, MUC1, MUS81, MVB12A, MXD1,
MXI1, MXRA7, MYBBP1A, MYBL1, MYC, MYD88, MYEOV, MYG1, MYH9, MYL11, MYL12A, MYL2, MYL5, MYL6, MYL6B, MYO15A, MYO18A, MYO18B, MYO19, MYO1B, MYO1C, MYO3B-AS1, MYO9B, MYOF, MYOM3,
MYORG, MYSM1, MYZAP, MZT2A, MZT2B, N4BP1, N4BP2L2, NAA16, NAA20, NAA35, NAA38, NAA40, NAA50, NAB1, NAB2, NABP1, NABP2, NACA, NACC1, NADK2, NADSYN1, NAE1, NAGK, NAGLU, NAGPA,
NAGPA-AS1, NAIF1, NALT1, NANOS3, NANS, NAP1L4, NAPA, NAPB, NAPEPLD, NARF, NARF-AS2, NARS2, NAT10, NAT8, NAT9, NATD1, NAV2, NAXD, NAXE, NBAS, NBN, NBPF1, NBR2, NCAPD2, NCAPG,
NCAPG2, NCBP2, NCBP2AS2, NCBP2L, NCBP3, NCEH1, NCF2, NCLN, NCOA1, NCOA2, NCOA4, NCOA5, NCOA7, NCOR1, NCOR2, NCSTN, NDC1, NDE1, NDEL1, NDFIP1, NDOR1, NDRG1, NDRG3, NDST1, NDST2,
NDUFA10, NDUFA11, NDUFA12, NDUFA13, NDUFA2, NDUFA3, NDUFAB1, NDUFAF1, NDUFAF3, NDUFAF4, NDUFAF5, NDUFAF7, NDUFAF8, NDUFB10, NDUFB3, NDUFB4P2, NDUFB6, NDUFB7, NDUFC2, NDUFC2-KCTD14, NDUFS1, NDUFS2, NDUFS3, NDUFS4, NDUFS5,
NDUFS7, NDUFV1, NDUFV1-DT, NDUFV2, NDUFV2-AS1, NDUFV3, NEAT1, NECAB3, NECAP1, NECAP2, NEDD4L, NEDD8, NEDD8-MDP1, NEK11, NEK4, NEK5, NEK6, NEK7, NEK9, NELFA, NELFB, NELFE, NEMF, NEMP1, NENF,
NEPRO-AS1, NES, NET1, NEU3, NEURL2, NEURL3, NFAT5, NFATC2IP, NFE2L1, NFE2L2, NFIB, NFIC, NFKB1, NFKB2, NFKBIA, NFKBIB, NFKBID, NFKBIE, NFKBIL1, NFKBIZ, NFS1, NFX1, NFXL1, NFYA, NFYB,
NFYC, NGDN, NGEF, NGLY1, NGRN, NHEJ1, NHERF2, NHLRC2, NHP2, NIBAN2, NICN1, NIF3L1, NIFK, NINJ1, NINL, NIP7, NIPA2, NIPBL, NIPSNAP2, NKAP, NKAPD1, NKAPP1, NKILA, NKIRAS1, NKPD1,
NLGN2, NLRP3, NME1, NME1-NME2, NME6, NME7, NME9, NMNAT1, NMT1, NNMT, NOB1, NOC3L, NOC4L, NOCT, NOG, NOL10, NOL11, NOL12, NOL3, NOL4L, NOL7, NOL8, NOL9, NOLC1, NOP10,
NOP14, NOP16, NOP53, NOP56, NOP58, NOP9, NORAD, NOS3, NOSIP, NOTCH1, NOTUM, NOXA1, NPAS1, NPDC1, NPEPPS, NPHP1, NPHP4, NPL, NPLOC4, NPRL2, NPTN, NPW, NQO1, NQO1-DT, NR1D1,
NR1D2, NR1H2, NR1H3, NR2C1, NR3C1, NR4A2, NR6A1, NRAV, NRBF2, NRBP1, NRDE2, NREP, NRL, NRP1, NRP2, NRSN2, NSA2, NSFL1C, NSG2, NSL1, NSMAF, NSMCE1-DT, NSMCE4A, NSUN2, NSUN4,
NSUN5, NSUN6, NT5C, NT5C2, NT5DC2, NT5DC3, NT5E, NTAN1, NTHL1, NTMT1, NTPCR, NUAK1, NUBP1, NUBP2, NUCB1, NUCB1-AS1, NUDCD1, NUDCD3, NUDT12, NUDT13, NUDT15, NUDT16, NUDT16-DT, NUDT16L1, NUDT16L2P,
NUDT19, NUDT2, NUDT21, NUDT3, NUDT5, NUF2, NUFIP1, NUMA1, NUP107, NUP153, NUP155, NUP205, NUP214, NUP35, NUP37, NUP42, NUP43, NUP54, NUP85, NUP98, NUS1, NUTF2, NUTM1, NVL, NWD1,
NXN, NXPE3, NXT1, NXT2, OAF, OARD1, OAT, OAZ1, OAZ3, OCEL1, ODAD1, ODAD3, ODAD4, ODF2, ODF2L, ODR4, OGA, OGFOD1, OGFOD2, OGFOD3, OGFRL1, OGG1, OGT, OLAH, OLFM1,
OLFM2, OLMALINC, OMA1, OPA1, OPA3, OPHN1, OPLAH, OR10J6P, OR7E14P, OR7M1P, ORC1, ORC3, ORC4, ORMDL3, OSBP, OSBP2, OSBPL10, OSBPL11, OSBPL3, OSBPL6, OSBPL7, OSBPL8, OSBPL9, OSCAR, OSCP1,
OSGEPL1, OSGEPL1-AS1, OSMR, OST4, OSTM1, OSTN-AS1, OTOF, OTUB1, OTUD3, OTUD4, OTUD5, OTUD7B, OTULIN, OTULIN-DT, OVCA2, OXA1L, OXA1L-DT, OXNAD1, OXSM, OXT, P2RY6, P4HA2, P4HB, P4HTM, PA2G4,
PAAF1, PABIR1, PABPC1, PABPC1L, PABPC4, PABPN1, PACSIN2, PADI4, PAF1, PAFAH1B1, PAFAH1B2, PAFAH1B3, PAFAH2, PAGR1, PAICS, PAIP2, PAIP2B, PAK1, PAK1IP1, PALB2, PALLD, PALM, PALS1, PAM, PAN2,
PANK1, PANK1-AS1, PANK2, PANK3, PANK4, PANX1, PAPLN, PAPOLA, PAPSS2, PARG, PARGP1, PARK7, PARL, PARN, PARP2, PARP3, PARP4, PARP9, PARPBP, PARVA, PASK, PATL1, PATL1-DT, PATL2, PAWRP1,
PAX8, PAX8-AS1, PC, PCBD2, PCBP1, PCBP1-AS1, PCBP2, PCBP3, PCCB, PCDH1, PCDH12, PCDHGA1, PCDHGB7, PCED1A, PCGF6, PCID2, PCIF1, PCLAF, PCLO, PCM1, PCMT1, PCNA, PCNP, PCNX1, PCNX3,
PCNX4, PCNX4-DT, PCOLCE, PCSK6, PCSK6-AS1, PCTP, PCYT1A, PDAP1, PDCD11, PDCD1LG2, PDCD2, PDCD4, PDCD5, PDCD6, PDCD6IP, PDCD7, PDCL3, PDE2A, PDE4A, PDE4C, PDE4DIPP6, PDE6D, PDE7B-AS1, PDHX, PDIA4
